GO term: calcitonin family receptor signaling pathway
Species: Mus musculus
Database: Gene Ontology annotations
Description: A G protein-coupled receptor signaling pathway initiated by an extracellular member of the calcitonin family (e.g. adrenomedullin, adrenomedullin 2 (intermedin), amylin, calcitonin and calcitonin gene-related peptides (CGRPs)) binding to its receptor on the surface of a target cell, and ending with the regulation of a downstream cellular process.
Identifier: GO:0097646
Synonyms: calcitonin family receptor signalling pathway
Parent terms: is a G protein-coupled receptor signaling pathway
Child terms with annotated genes: amylin receptor signaling pathway (6); calcitonin gene-related peptide receptor signaling pathway (6); adrenomedullin receptor signaling pathway (5)
Aspect: biological process
Evidence codes: IEA electronic annotation; ISO sequence orthology

Genes annotated directly (2):
- Calca (calcitonin/calcitonin-related polypeptide, alpha): involved in, ISO
- Calcr (calcitonin receptor): involved in, IEA; ISO

Further genes annotated to more specific terms (9):
Adm Adm2 Calcb Calcrl Iapp Ramp1 Ramp2 Ramp3 Scn11a
